Organism: Rattus norvegicus
Source: Rat Genome Database disease ontology annotations
Evidence codes: IDA direct assay; IEP expression pattern; IMP mutant phenotype; ISO sequence orthology

Genes annotated directly (47):
- Lox (lysyl oxidase): ISO from CTD PMID:38403151
- Il6 (interleukin 6): treatment, ISO PMID:39550922
- Fto (FTO, alpha-ketoglutarate dependent dioxygenase): ISO from CTD PMID:37979906
- Egr1 (early growth response 1): IEP PMID:15033019
- Nos2 (nitric oxide synthase 2): ISO PMID:15205031; ISO from CTD PMID:15292275
- RT1-Bb (RT1 class II, locus Bb): ISO PMID:11776400
- Chia (chitinase, acidic): IEP PMID:18685790
- Arg1 (arginase 1): IEP PMID:17365572; ISO from CTD PMID:15292275
- Il2ra (interleukin 2 receptor subunit alpha): ISO PMID:21072213
- Tert (telomerase reverse transcriptase): IEP PMID:29230030
- Hmox1 (heme oxygenase 1): ISO PMID:16858012
- Cd36 (CD36 molecule): treatment, IMP PMID:24053919
- Csf2 (colony stimulating factor 2): IEP PMID:21505002
- Pdzrn4 (PDZ domain containing RING finger 4): ISO from CTD PMID:24986923
- Jun (Jun proto-oncogene, AP-1 transcription factor subunit): ISO from CTD PMID:27621875
- mt-Co2 (cytochrome c oxidase II, mitochondrial): ISO from CTD PMID:38403151
- Kif3a (kinesin family member 3a): IEP PMID:32042332; ISO PMID:32042332
- Pten (phosphatase and tensin homolog): ISO from CTD PMID:27621875
- Tnfrsf1b (TNF receptor superfamily member 1B): ISO PMID:11208652
- Eln (elastin): IEP PMID:7573374
- Chit1 (chitinase 1): ISO PMID:37733997
- Il1rn (interleukin 1 receptor antagonist): susceptibility, ISO PMID:11264025 | treatment, IDA PMID:23842733
- Hnrnpa3 (heterogeneous nuclear ribonucleoprotein A3): IEP PMID:19534998
- Lpcat1 (lysophosphatidylcholine acyltransferase 1): ISO PMID:36099794
- Cav1 (caveolin 1): ISO from CTD PMID:36053221
- Ccl7 (C-C motif chemokine ligand 7): IEP PMID:21830856
- Cpm (carboxypeptidase M): ISO from CTD PMID:24986923
- C3 (complement C3): ISO PMID:12096683
- Tnfrsf1a (TNF receptor superfamily member 1A): ISO PMID:11208652
- Arpc2 (actin related protein 2/3 complex, subunit 2): IEP PMID:18685790
- Prkcb (protein kinase C, beta): IDA PMID:14680365
- Alb (albumin): ISO from CTD PMID:38403151
- Sparc (secreted protein acidic and cysteine rich): ISO from CTD PMID:38403151
- Ift88 (intraflagellar transport 88): IEP PMID:32042332
- Ctla4 (cytotoxic T-lymphocyte-associated protein 4): ISO PMID:16831302
- Moxd1 (monooxygenase, DBH-like 1): ISO from CTD PMID:38403151
- Tnf (tumor necrosis factor): ISO PMID:11264025 | treatment, IEP PMID:25199287; ISO PMID:39550922
- Aoc2-ps1 (amine oxidase, copper containing 2, pseudogene 1): ISO from CTD PMID:38403151
- Marco (macrophage receptor with collagenous structure): treatment, IMP PMID:30391304
- Il17a (interleukin 17A): ISO PMID:20421647 | treatment, ISO PMID:39550922
- Mmp13 (matrix metallopeptidase 13): IEP PMID:9614183
- Npm1 (nucleophosmin 1): ISO from CTD PMID:37399107
- Ccl2 (C-C motif chemokine ligand 2): ISO from CTD PMID:26163174
- Il17f (interleukin 17F): ISO PMID:25374205 | disease progression, ISO PMID:28481151 | treatment, ISO PMID:39550922
- Il1b (interleukin 1 beta): ISO from CTD PMID:23640035 | treatment, ISO PMID:39550922
- Rtel1 (regulator of telomere elongation helicase 1): IEP PMID:29230030
- Ahr (aryl hydrocarbon receptor): ISO from CTD PMID:22273745

Shown not to apply (1):
- Il17f : no association, ISO PMID:25374205

Further genes annotated to more specific terms (1):
- Sting1 (stimulator of interferon response cGAMP interactor 1)

Disease: silicosis
A pneumoconiosis that is an inflammation and scarring of the upper lobes of the lungs causing nodular lesions resulting from inhalation of silica, quartz or slate particles.
Identifier: DOID:10325
Synonyms: pneumoconiosis due to silicates; silica pneumoconiosis; silicoses; silicotic fibrosis of lung
Parent terms: is a pneumoconiosis
Child terms with annotated genes: Silicotuberculosis (1)
